# MP:0011967 increased or absent threshold for auditory brainstem response

Organism: Mus musculus
Source: Enrichr library MGI Mammalian Phenotype 2017
Set type: genes associated with a phenotype

Genes (268):
Ap3d1, Il17rd, Fbxo2, Atp8b1, Sod1, Otoa, Acan, Ap4e1, Asic3, Sh3pxd2b, Cacna1d, Espn, Ap3s1, Synj2, Dlx1, Sall1, Tmprss3, Vti1a, P3h1, C1qtnf5, Polg, Tead1, Epn3, Dbn1, Zfp148,
Wdtc1, Acvr2a, Actg1, Cspg4, Zfp142, Map3k1, Tbx1, Htra4, Myo7a, Rdx, Kit, Ercc8, Apoe, Kif1a, Scn8a, Nptn, Ercc6, Aqp4, Ikzf5, Tecta, Rnf38, Esrrg, Il1r2, Espnl, Golga1,
Fmnl3, Arsb, Bicd1, Cdkn2d, Dnase1l2, Col4a4, Pias2, Rpl38, Gpx1, Fnbp1l, Fgf20, Skida1, Ahrr, Zeb1, Tub, Fbxo41, Prkra, Nxn, Slc12a7, Sirt1, Msrb3, Kcnj10, Six1, Slc26a4, Gas6,
Krt8, Rnf10, Fzd4, Slc19a2, Smo, Phex, Casp3, Scube3, Cs, Nin, Atp2b2, Adgrv1, Ankrd53, Gjb6, Lama2, Atp8a2, Coch, Zfp24, Gpsm2, Eps8l1, Ush1g, Nisch, Rsad1, Igf1, Cdh23,
Idua, Ube2g1, Tgif1, Rere, Bmp4, Mag, Otof, Gpr50, Cys1, Lrig1, Tmtc4, Hnrnph1, Ptchd1, Ndp, Ctsd, Usp53, Klhl18, Sptbn4, Tram2, Psap, Gga1, Elmod1, Celsr1, Irs1, Col9a2,
Pcdh15, Cacng2, Aak1, Atp6v0a4, Alg10, Adgrb1, Gabrb3, Dtnbp1, Ccdc92, Kcnq1, Ascc2, S1pr2, Ednra, Grid2, Hpn, Cdca5, Clic5, Ceacam16, Fgfr3, Gjc3, Zfp719, Hspa5, Gipc3, Ube2d3, Ildr1,
Lrp2, Myo6, Fas, Bphl, Barhl1, Chd7, Fscn2, Mif, Taar6, Ahsg, Sema3f, Med28, Foxn1, Gabrb2, Mitf, Klhl29, Gtpbp2, Cdc50b, Lsm1, Isl1, Cldn11, Tbccd1, Mbp, Lhfpl5, Dnm1,
Cldn9, Dmd, Cdkn1b, Zcchc14, Pls1, Eya1, Slc44a2, Ewsr1, Atf6b, KCNE1B, Aspa, ZNF226, Mmp14, Ap1g1, Mcoln3, Kcna10, Aldob, Eps8l2, Ube3c, Otog, Myh1, Tnfrsf11b, Emx1, Zhx3, Alms1,
Pou4f3, Nog, Aldh1l1, Notch3, Trpv4, Dnajc14, Sobp, Gabra5, Hcn2, Fabp1, Tmc1, Gata2, Cdk9, Gfi1, Gata3, Spast, Col11a2, Cplx1, Col4a3, Blk, Pou3f4, Fgfr1, Naglu, Slitrk6, Myh9,
Aff3, Scn4a, Hip1r, Eya4, Lmx1a, Ppm1a, Ngfr, Grid1, Col9a1, Pmp22, Spry2, Slc1a3, Hoxb2, Slc26a5, Whrn, Ush1c, Syne4, Tshr, Fgf3, Ror1, Cldn14, Pax8, Ocm, Slc17a8, Ap3b2,
Hmga1, Marveld2, Nedd4l, Duox2, Tprn, Clrn1, Tpo, Rgn, Thrb, Atoh1, Srrm4, Kcnq4, Arsa, Npr3, Acsl4, Sun1, Scrib, Grxcr1
